UBA1 (Homo sapiens): relations recorded in curated interaction databases

UBA1 interacts with AAR2 (BioGRID) [PMID 28515276]; AARS1 (BioGRID/HPRD) [PMID 16263121, 22939629]; AARS2 (BioGRID) [PMID 31536960]; ABCD3 (BioGRID) [PMID 35271311]; ABCF1 (BioGRID) [PMID 30770245]; ACOT9 (BioGRID) [PMID 33961781]; ACOX1 (IntAct) [PMID 25260751]; ACTC1 (BioGRID) [PMID 30890647]; ACTG1 (HPRD) [PMID 16263121]; ACTN1 (HPRD) [PMID 16263121]; AHCY (BioGRID) [PMID 35831314]; AHSA1 (BioGRID) [PMID 26344197]; AIMP2 (BioGRID) [PMID 22939629, 26344197, 35546148, 35831314]; AK6 (HPRD) [PMID 16713569]; ALDH1B1 (BioGRID) [PMID 31536960]; ALDH2 (BioGRID) [PMID 31536960]; ALDOA (HPRD) [PMID 16263121]; ANKRD13A (IntAct) [PMID 25260751]; ANKRD13D (IntAct) [PMID 25260751]; AP1B1 (BioGRID) [PMID 26344197, 35831314]; AP1G1 (BioGRID) [PMID 26344197, 35831314]; AP1M1 (BioGRID) [PMID 26344197, 35831314]; AP1S1 (BioGRID) [PMID 26344197]; APEX2 (IntAct) [PMID 25260751]; APPL1 (IntAct) [PMID 25260751].
UBA1 interacts with ARHGAP1 (BioGRID) [PMID 26344197, 35831314]; ARHGAP11B (BioGRID) [PMID 32203420]; ARHGAP24 (IntAct/BioGRID) [PMID 32203420, 36168627]; ARHGAP25 (BioGRID) [PMID 32203420]; ARHGAP39 (BioGRID) [PMID 32203420]; ARMC5 (BioGRID) [PMID 35687106]; ARMC6 (BioGRID) [PMID 26344197]; ASB1 (HPRD) [PMID 16325183]; ASB12 (HPRD) [PMID 16325183]; ASB2 (HPRD) [PMID 16325183]; ASCC2 (IntAct) [PMID 25260751]; ASNS (BioGRID) [PMID 26344197]; ASXL2 (BioGRID) [PMID 36180891]; ATF1 (BioGRID) [PMID 25192599]; ATG16L1 (BioGRID) [PMID 30196744]; ATIC (BioGRID) [PMID 22863883]; ATXN3 (IntAct/BioGRID) [PMID 25260751, 30455355]; AURKA (BioGRID) [PMID 26344197]; BAG1 (BioGRID) [PMID 34428256]; BAG3 (BioGRID) [PMID 23824909]; BAP1 (IntAct/BioGRID) [PMID 25260751, 35446349]; BGLT3 (BioGRID) [PMID 32347575]; BIRC2 (IntAct/BioGRID) [PMID 23524849]; BIRC3 (IntAct/BioGRID) [PMID 23524849, 25260751, 30948266]; BIRC7 (IntAct) [PMID 25260751].
UBA1 interacts with BMAL1 (BioGRID) [PMID 29871923]; BMI1 (IntAct) [PMID 34316702]; BRCA1 (BioGRID) [PMID 26831064, 34591612]; BRD4 (IntAct/BioGRID) [PMID 22761572, 32416067, 35987950]; BTD (BioGRID) [PMID 35831314]; BTRC (IntAct) [PMID 18805092]; BUB3 (BioGRID) [PMID 21988832]; CALM2 (IntAct) [PMID 25260751]; CAP2 (BioGRID) [PMID 35831314]; CAPNS1 (BioGRID) [PMID 31536960]; CARD14 (IntAct) [PMID 25260751]; CBLB (IntAct) [PMID 25260751]; CCDC69 (IntAct) [PMID 25260751]; CCDC8 (BioGRID) [PMID 24711643]; CCND2 (BioGRID) [PMID 27371349]; CCNF (BioGRID) [PMID 36114006]; CD74 (IntAct) [PMID 25260751]; CDC34 (BioGRID) [PMID 17597759, 22069333, 24912152, 25527291, 30097011]; CDC73 (BioGRID) [PMID 27462432]; CDK1 (HPRD) [PMID 7724583]; CDK2 (BioGRID) [PMID 21319273]; CDKN1B (IntAct) [PMID 18805092]; CEP290 (IntAct/BioGRID) [PMID 26638075]; CEP85 (IntAct) [PMID 25260751]; CFTR (IntAct/BioGRID) [PMID 26618866, 36012204].
UBA1 interacts with CHEK1 (BioGRID) [PMID 26296656]; CHTF8 (BioGRID) [PMID 26496610]; CIAPIN1 (BioGRID) [PMID 26344197, 35831314]; CIT (BioGRID) [PMID 31586073]; CKS1B (IntAct) [PMID 18805092]; CLTC (BioGRID) [PMID 35831314]; COLGALT1 (BioGRID) [PMID 35831314]; COPS5 (IntAct/BioGRID) [PMID 21145461]; CRELD1 (IntAct) [PMID 25260751]; CRY1 (BioGRID) [PMID 25756610]; CTNNB1 (IntAct) [PMID 18805092]; CTPS1 (BioGRID) [PMID 22863883]; CUEDC1 (IntAct) [PMID 25260751]; CUL1 (IntAct) [PMID 18805092, 22660580]; CUL3 (IntAct/BioGRID) [PMID 21145461, 35563538]; CUL5 (HPRD) [PMID 16325183]; CUL7 (BioGRID) [PMID 24711643]; DBF4B (IntAct) [PMID 25260751]; DCUN1D1 (IntAct) [PMID 25260751]; DCUN1D2 (IntAct) [PMID 25260751]; DDB1 (BioGRID) [PMID 22145905]; DENND4A (BioGRID) [PMID 35271311]; DENND6B (IntAct) [PMID 25260751]; DERPC (IntAct) [PMID 26496610]; DIABLO (BioGRID) [PMID 31536960].
UBA1 interacts with DISC1 (IntAct) [PMID 31413325]; DLD (IntAct/BioGRID) [PMID 29128334]; DLST (IntAct/BioGRID) [PMID 29128334]; DNAJB2 (IntAct) [PMID 25260751]; DNAJB6 (IntAct) [PMID 25260751]; DNAJC3 (BioGRID) [PMID 35831314]; DNM1L (IntAct/BioGRID) [PMID 29128334]; DNPH1 (BioGRID) [PMID 22939629]; DOCK7 (IntAct/BioGRID) [PMID 32203420]; DOCK8 (IntAct/BioGRID) [PMID 32203420]; DPP3 (BioGRID) [PMID 26344197]; DPYSL2 (BioGRID) [PMID 35831314]; DUSP7 (IntAct) [PMID 24656772]; ECHS1 (IntAct/BioGRID) [PMID 21988832]; EDEM3 (BioGRID) [PMID 28366632]; EEF1A1 (BioGRID) [PMID 35831314]; EEF1AKMT3 (BioGRID) [PMID 23349634]; EEF1E1 (BioGRID) [PMID 26344197, 35831314]; EEF2 (HPRD) [PMID 16263121]; EFTUD2 (BioGRID) [PMID 28515276]; EIF3H (HPRD) [PMID 16263121]; EIF3M (HPRD) [PMID 16263121]; EMC4 (BioGRID) [PMID 27342126]; EPHA1 (IntAct) [PMID 25260751]; EPM2A (IntAct) [PMID 15930137].
UBA1 interacts with EPN1 (IntAct) [PMID 25260751]; EPRS1 (BioGRID) [PMID 22939629]; ESR2 (BioGRID) [PMID 29509190]; EZH2 (BioGRID) [PMID 36517590]; EZR (BioGRID) [PMID 22863883]; FAF2 (IntAct) [PMID 25260751]; FAM184A (IntAct) [PMID 25260751]; FASN (HPRD) [PMID 16263121]; FBXL19 (IntAct) [PMID 22660580]; FBXO42 (BioGRID) [PMID 36129980]; FBXW11 (BioGRID) [PMID 25515538]; FGB (IntAct/BioGRID) [PMID 28514442]; FH (BioGRID) [PMID 22863883, 31536960]; FKBP4 (BioGRID) [PMID 35831314]; FKBP6 (IntAct) [PMID 25260751]; FLNA (HPRD) [PMID 16263121]; FLNB (BioGRID) [PMID 35831314]; FNDC3A (BioGRID) [PMID 32963011]; FOXP3 (IntAct) [PMID 23973223]; FRA10AC1 (BioGRID) [PMID 35271311]; FUS (BioGRID) [PMID 25192599]; G3BP1 (BioGRID) [PMID 26777405]; G6PD (BioGRID) [PMID 35831314]; GABRA1 (BioGRID) [PMID 36030824]; GAN (IntAct/BioGRID/HPRD) [PMID 16227972].
UBA1 interacts with GAPDH (HPRD) [PMID 16263121]; GARS1 (BioGRID) [PMID 22939629, 35831314]; GART (BioGRID) [PMID 35831314]; GBE1 (BioGRID) [PMID 35831314]; GDA (BioGRID) [PMID 26344197]; GFPT1 (BioGRID) [PMID 26344197]; GGA2 (IntAct) [PMID 25260751]; GNAI2 (HPRD) [PMID 16263121]; GORASP2 (BioGRID) [PMID 35831314]; GRB2 (IntAct/BioGRID) [PMID 21988832]; GRIPAP1 (IntAct) [PMID 25260751]; GRPEL1 (BioGRID) [PMID 31536960]; GRWD1 (BioGRID) [PMID 29991511]; GSK3B (BioGRID) [PMID 30711629]; H4C1 (BioGRID) [PMID 27248496]; H4C11 (BioGRID) [PMID 27248496]; H4C12 (BioGRID) [PMID 27248496]; H4C13 (BioGRID) [PMID 27248496]; H4C14 (BioGRID) [PMID 27248496]; H4C15 (BioGRID) [PMID 27248496]; H4C16 (BioGRID) [PMID 27248496]; H4C2 (BioGRID) [PMID 27248496]; H4C3 (BioGRID) [PMID 27248496]; H4C4 (BioGRID) [PMID 27248496]; H4C5 (BioGRID) [PMID 27248496].
UBA1 interacts with H4C6 (BioGRID) [PMID 27248496]; H4C8 (BioGRID) [PMID 27248496]; H4C9 (BioGRID) [PMID 27248496]; HACE1 (IntAct) [PMID 25026213]; HBS1L (IntAct) [PMID 25260751]; HDAC5 (BioGRID) [PMID 21081666]; HDAC6 (BioGRID) [PMID 35676659]; HELLS (BioGRID) [PMID 31417184]; HEMGN (IntAct) [PMID 22712502]; HERC5 (BioGRID) [PMID 35671810]; HEXIM1 (BioGRID) [PMID 29845934]; HGS (IntAct/BioGRID) [PMID 19019082, 25260751]; HIF1AN (BioGRID) [PMID 31299612]; HIP1 (IntAct) [PMID 25260751]; HIP1R (IntAct) [PMID 25260751]; HNRNPA2B1 (BioGRID) [PMID 35831314]; HNRNPA3 (BioGRID) [PMID 35831314]; HNRNPL (BioGRID) [PMID 35831314]; HNRNPM (BioGRID) [PMID 35831314]; HSD17B10 (IntAct/BioGRID) [PMID 26344197, 29128334]; HSP90AA1 (BioGRID) [PMID 16263121]; HSP90AB1 (IntAct/BioGRID/HPRD) [PMID 16263121, 35831314]; HSPA1A (BioGRID/HPRD) [PMID 16263121, 32687490]; HSPA1B (BioGRID/HPRD) [PMID 16263121, 32687490]; HSPA6 (BioGRID) [PMID 35831314].
UBA1 interacts with HSPA7 (BioGRID) [PMID 32687490]; HSPA8 (BioGRID) [PMID 32687490]; HSPH1 (BioGRID/HPRD) [PMID 14733918, 16263121]; HTT (IntAct) [PMID 32814053]; HUWE1 (BioGRID) [PMID 25147182]; IARS1 (BioGRID) [PMID 22939629, 26344197]; IARS2 (BioGRID/HPRD) [PMID 16263121, 31536960]; IBTK (BioGRID) [PMID 25882842]; IFI16 (BioGRID) [PMID 31665637]; IFNAR1 (BioGRID) [PMID 24075985]; ILRUN (IntAct) [PMID 25260751]; IMPACT (IntAct) [PMID 25260751]; INPP4B (BioGRID) [PMID 35831314]; INS (BioGRID) [PMID 32457219]; INTS3 (IntAct) [PMID 25260751]; IPO5 (BioGRID) [PMID 22863883]; IRF3 (BioGRID) [PMID 34193603]; ITCH (BioGRID) [PMID 26508657]; JUN (IntAct) [PMID 25609649]; KARS1 (BioGRID) [PMID 22939629]; KAT6A (BioGRID) [PMID 36180891]; KATNIP (IntAct) [PMID 26714646]; KBTBD4 (BioGRID) [PMID 33417871]; KCTD9 (BioGRID) [PMID 36055981]; KDM4C (BioGRID) [PMID 33558705].
UBA1 interacts with KIF14 (BioGRID) [PMID 31586073]; KPNA2 (BioGRID) [PMID 35271311]; KRT17 (BioGRID) [PMID 29859926]; KRT18 (BioGRID) [PMID 35831314]; KRT36 (IntAct) [PMID 25260751]; LARS1 (BioGRID) [PMID 22939629, 26344197]; LCMT2 (BioGRID) [PMID 26344197]; LDHA (HPRD) [PMID 16263121]; LDHB (BioGRID) [PMID 31536960]; LGALS9 (BioGRID) [PMID 31995728]; LINC01554 (BioGRID) [PMID 30809309]; LOXL2 (BioGRID) [PMID 31409639]; LRPAP1 (BioGRID) [PMID 35831314]; LRRK2 (IntAct) [PMID 31046837]; LRSAM1 (IntAct) [PMID 25260751]; LYRM4 (BioGRID) [PMID 33961781]; MAF (BioGRID) [PMID 32842143]; MAGEA2 (IntAct) [PMID 20864041]; MAGEA2B (IntAct) [PMID 20864041]; MAGEC2 (IntAct) [PMID 20864041]; MAP2K2 (IntAct/BioGRID) [PMID 32707033]; MAP3K7 (IntAct/BioGRID) [PMID 32707033]; MAPK13 (IntAct) [PMID 19135240]; MAPK3 (BioGRID) [PMID 26344197]; MAPT (IntAct/BioGRID) [PMID 32812023, 35063084, 35831314].
UBA1 interacts with MARCHF5 (BioGRID) [PMID 34964862]; MARS1 (BioGRID) [PMID 35831314]; MAT2A (BioGRID) [PMID 35831314]; MC1R (BioGRID) [PMID 22863883]; MCTS1 (BioGRID) [PMID 22863883]; MDH1 (HPRD) [PMID 16263121]; MDM4 (IntAct) [PMID 20705607]; MEX3C (BioGRID) [PMID 30631154]; MFSD6 (IntAct) [PMID 25260751]; MGMT (HPRD) [PMID 8573590]; MINDY3 (IntAct) [PMID 25260751]; MKRN2 (BioGRID) [PMID 35271311]; MOB3C (BioGRID) [PMID 37536630]; MSH2 (BioGRID) [PMID 35831314]; MSL3 (IntAct) [PMID 25260751]; MTHFD1 (BioGRID/HPRD) [PMID 16263121, 26344197]; MTNR1A (IntAct/BioGRID) [PMID 26514267]; MTPN (BioGRID) [PMID 26344197]; MYC (IntAct/BioGRID) [PMID 21150319, 29467282, 36424410]; MYG1 (HPRD) [PMID 16263121]; MYH9 (HPRD) [PMID 16263121]; MYLK (IntAct/BioGRID) [PMID 32707033]; MYLK4 (IntAct/BioGRID) [PMID 32707033]; MZT2B (BioGRID) [PMID 35271311]; NAA40 (BioGRID) [PMID 33916271].
UBA1 interacts with NANS (HPRD) [PMID 16263121]; NDN (IntAct/BioGRID) [PMID 32529326]; NDUFV3 (IntAct/BioGRID) [PMID 26496610]; NEDD1 (BioGRID) [PMID 35271311]; NEK10 (IntAct) [PMID 25260751]; NEK7 (IntAct/BioGRID) [PMID 32707033]; NGB (BioGRID) [PMID 31405213]; NHLRC1 (IntAct) [PMID 15930137]; NINL (BioGRID) [PMID 26485645]; NMD3 (BioGRID) [PMID 22939629, 26344197]; NPLOC4 (IntAct/BioGRID) [PMID 25260751, 26344197]; NSUN2 (BioGRID) [PMID 22939629]; NTRK1 (BioGRID) [PMID 25921289]; NUDT16L1 (BioGRID) [PMID 35271311]; NUDT6 (IntAct) [PMID 25260751]; NUMA1 (HPRD) [PMID 16263121]; NUP93 (BioGRID) [PMID 26344197]; NVL (IntAct/BioGRID) [PMID 26496610]; OBSL1 (BioGRID) [PMID 24711643]; ODF2 (IntAct) [PMID 25260751]; OGT (BioGRID) [PMID 32994395]; OPTN (IntAct) [PMID 25026213]; OTUB1 (IntAct) [PMID 26752685, 32814053]; PABPC1 (BioGRID) [PMID 22863883]; PAFAH2 (BioGRID) [PMID 31536960].
UBA1 interacts with PAGE4 (BioGRID) [PMID 32698014]; PARP1 (BioGRID) [PMID 35013556]; PCDH7 (BioGRID) [PMID 36762613]; PDCD6IP (BioGRID) [PMID 22863883]; PELI1 (IntAct) [PMID 25260751]; PELI2 (IntAct) [PMID 25260751]; PFDN4 (BioGRID) [PMID 31536960]; PGK1 (HPRD) [PMID 16263121]; PGRMC1 (BioGRID) [PMID 31067491]; PHOSPHO1 (IntAct/BioGRID) [PMID 28330616]; PIAS3 (IntAct/BioGRID) [PMID 21900206]; PIH1D1 (BioGRID) [PMID 28515276]; PIM2 (HPRD) [PMID 16169070]; PINK1 (BioGRID) [PMID 31300519]; PKM (HPRD) [PMID 16263121]; PLEKHA4 (BioGRID) [PMID 31091453]; PLEKHB2 (IntAct) [PMID 25260751]; PLOD2 (BioGRID) [PMID 35831314]; POLI (IntAct) [PMID 25260751]; PPM1H (BioGRID) [PMID 35831314]; PPTC7 (IntAct/BioGRID) [PMID 28330616]; PRKCZ (IntAct/BioGRID) [PMID 32707033]; PRKD2 (IntAct/BioGRID) [PMID 32707033]; PRKDC (HPRD) [PMID 16263121]; PRKN (BioGRID) [PMID 32929329, 35256949, 35509820].
UBA1 interacts with PRMT1 (BioGRID) [PMID 34728620]; PRNP (IntAct/BioGRID) [PMID 29791485]; PRRC2C (BioGRID) [PMID 35831314]; PSAT1 (HPRD) [PMID 16263121]; PSMB5 (HPRD) [PMID 16263121]; PSMD14 (BioGRID) [PMID 24743594]; PSMD4 (IntAct) [PMID 25260751]; PTEN (IntAct/BioGRID) [PMID 24656772, 32249768]; QARS1 (BioGRID) [PMID 22939629]; QPRT (BioGRID) [PMID 31536960]; RAB24 (BioGRID) [PMID 33961781]; RAB3IL1 (IntAct) [PMID 25260751]; RABEP2 (IntAct) [PMID 25260751]; RAC2 (BioGRID) [PMID 31871319]; RAD18 (IntAct) [PMID 25260751]; RAD21 (BioGRID) [PMID 22145905]; RAD23A (IntAct/BioGRID) [PMID 16712842, 25260751, 31536960]; RAD23B (BioGRID) [PMID 16712842]; RAD51AP1 (IntAct) [PMID 25260751]; RBCK1 (IntAct) [PMID 25260751]; RBM39 (BioGRID) [PMID 28302793]; RBP2 (IntAct) [PMID 25260751]; RBX1 (IntAct) [PMID 18805092, 22660580]; RDX (BioGRID) [PMID 35831314]; RECQL4 (BioGRID) [PMID 29229926].
UBA1 interacts with RFWD3 (IntAct) [PMID 25260751]; RHBDD1 (IntAct) [PMID 25260751]; RHOA (BioGRID) [PMID 31871319]; RHOB (BioGRID) [PMID 31871319]; RIC8A (BioGRID) [PMID 22863883]; RICTOR (BioGRID) [PMID 35973513]; RIN3 (IntAct/BioGRID) [PMID 32552912]; RING1 (IntAct) [PMID 29187402]; RIOK3 (IntAct) [PMID 25260751]; RIPK4 (IntAct/BioGRID) [PMID 26972000, 32707033]; RND1 (BioGRID) [PMID 31871319]; RNF111 (IntAct) [PMID 25260751]; RNF114 (IntAct) [PMID 25260751]; RNF122 (IntAct) [PMID 25260751]; RNF126 (IntAct) [PMID 25260751]; RNF13 (IntAct) [PMID 25260751]; RNF135 (IntAct) [PMID 25260751]; RNF141 (IntAct) [PMID 25260751]; RNF182 (IntAct) [PMID 25260751]; RNF20 (IntAct) [PMID 19410543]; RNF34 (IntAct) [PMID 25260751]; RNF4 (IntAct) [PMID 25260751]; RNF40 (IntAct) [PMID 19410543]; RNF7 (HPRD) [PMID 16325183]; RNPEP (BioGRID) [PMID 33961781].
UBA1 interacts with RPL5 (HPRD) [PMID 16263121]; RPL7 (HPRD) [PMID 16263121]; RPLP0 (HPRD) [PMID 16263121]; RPS27A (IntAct/DIP/BioGRID) [PMID 17597759, 20705607, 21209336, 35271311]; RPS3A (HPRD) [PMID 16263121]; RPS4X (HPRD) [PMID 16263121]; RPS6 (HPRD) [PMID 16263121]; RPSA (HPRD) [PMID 16263121]; RUFY1 (BioGRID) [PMID 36282215]; SAPCD2 (IntAct/BioGRID) [PMID 26496610]; SBF2 (IntAct/BioGRID) [PMID 27880917]; SCIN (BioGRID) [PMID 35831314]; SEMA3F (IntAct/HPRD) [PMID 16169070]; SEPTIN6 (BioGRID) [PMID 26344197]; SERF2 (HPRD) [PMID 16263121]; SH2D3C (IntAct/BioGRID) [PMID 31980649]; SH3GL3 (IntAct/BioGRID) [PMID 31980649]; SKP1 (IntAct) [PMID 18805092, 22660580]; SKP2 (IntAct) [PMID 18805092]; SLC9B2 (IntAct) [PMID 25260751]; SMAD5 (IntAct/BioGRID) [PMID 21900206]; SMURF1 (IntAct) [PMID 25260751]; SNCA (IntAct) [PMID 21358815]; SNW1 (BioGRID) [PMID 35831314]; SOD1 (IntAct/BioGRID) [PMID 29128334].
UBA1 interacts with SOS2 (IntAct/BioGRID) [PMID 32203420]; SOX2 (BioGRID) [PMID 34732716]; SP1 (BioGRID) [PMID 35831314]; SPART (IntAct) [PMID 25260751]; SPOP (IntAct) [PMID 24656772]; SPTAN1 (HPRD) [PMID 16263121]; SQSTM1 (IntAct/BioGRID) [PMID 25260751, 33545068]; STAM (IntAct) [PMID 25260751]; STAM2 (IntAct) [PMID 25260751]; STAU1 (BioGRID) [PMID 36232890]; STIP1 (BioGRID) [PMID 33239621]; STUB1 (IntAct) [PMID 21358815, 23973223, 25260751]; SUMO2 (BioGRID) [PMID 32786267]; SUN2 (IntAct) [PMID 22555292]; TAB1 (IntAct) [PMID 25260751]; TAF9 (IntAct/BioGRID/HPRD) [PMID 16713569]; TARDBP (BioGRID) [PMID 35831314]; TCP1 (HPRD) [PMID 16263121]; TFCP2 (BioGRID) [PMID 31501420]; TGOLN2 (BioGRID) [PMID 35696571]; THRA (IntAct) [PMID 25260751]; TIMM44 (BioGRID) [PMID 31536960]; TLN1 (BioGRID) [PMID 22939629]; TMCC2 (IntAct) [PMID 16169070]; TNIP1 (IntAct) [PMID 25260751].
UBA1 interacts with TNIP2 (IntAct) [PMID 25260751]; TOM1 (IntAct) [PMID 25260751]; TOM1L2 (IntAct) [PMID 25260751]; TP53 (IntAct/BioGRID) [PMID 20705607, 20864041, 29187402, 32807901, 34795231]; TPM3 (HPRD) [PMID 16263121]; TRAF2 (IntAct) [PMID 25260751]; TRAF4 (IntAct) [PMID 32814053]; TRIM11 (IntAct) [PMID 25260751]; TRIM21 (IntAct) [PMID 25260751]; TRIM23 (IntAct) [PMID 25260751]; TRIM25 (BioGRID) [PMID 24399297]; TRIM28 (IntAct) [PMID 20864041]; TRIM4 (BioGRID) [PMID 33037615]; TRIM52 (IntAct) [PMID 25260751]; TRIM67 (BioGRID) [PMID 36215168]; TRIP13 (BioGRID) [PMID 22939629, 26344197]; TRPM8 (BioGRID) [PMID 33037615]; TSPAN17 (IntAct) [PMID 25260751]; TSSC4 (IntAct/HPRD) [PMID 16169070]; TTC19 (IntAct/BioGRID) [PMID 21900206]; TUBG2 (BioGRID) [PMID 35271311]; TUBGCP2 (BioGRID) [PMID 35271311]; TUBGCP3 (BioGRID) [PMID 35271311]; TUBGCP4 (BioGRID) [PMID 35271311]; TUBGCP5 (BioGRID) [PMID 35271311].
UBA1 interacts with TUBGCP6 (BioGRID) [PMID 35271311]; TXLNG (BioGRID) [PMID 22939629]; U2AF2 (BioGRID) [PMID 26641092]; UBA52 (IntAct/DIP) [PMID 17597759, 20705607, 21209336]; UBA6 (DIP) [PMID 17597759]; UBAC1 (IntAct) [PMID 25260751]; UBAP1 (IntAct) [PMID 25260751]; UBASH3B (IntAct) [PMID 25260751]; UBB (IntAct/DIP) [PMID 17597759, 19410543, 20705607, 21209336]; UBC (IntAct/DIP/BioGRID) [PMID 17550899, 17597759, 17980597, 20705607, 20864041, 21209336 and 8 more]; UBD (BioGRID) [PMID 22434192]; UBE2A (IntAct/BioGRID) [PMID 17597759, 19410543, 22427669, 25527291, 27425610, 31887036 and 1 more]; UBE2B (IntAct/BioGRID) [PMID 17597759, 19410543, 21041297, 22069333, 25260751, 25527291 and 5 more]; UBE2C (IntAct/BioGRID) [PMID 11807090, 17597759, 19250909, 25260751, 30097011, 36563856]; UBE2D1 (IntAct/BioGRID/HPRD) [PMID 11807090, 15930137, 16325183, 17597759, 21358815, 22069333 and 5 more]; UBE2D2 (BIND/IntAct/BioGRID) [PMID 11807090, 16142244, 16365295, 17597759, 18805092, 19250909 and 17 more]; UBE2D3 (IntAct/BioGRID) [PMID 15930137, 17597759, 22069333, 25207809, 25260751, 27425610 and 3 more]; UBE2D4 (BioGRID) [PMID 25527291, 27425610, 30097011, 36563856]; UBE2E1 (IntAct/BioGRID) [PMID 8576257, 15930137, 16428300, 17597759, 22069333, 25260751 and 6 more]; UBE2E2 (IntAct/BioGRID) [PMID 17597759, 22069333, 25260751, 30097011, 30279270]; UBE2E3 (BioGRID) [PMID 17597759, 22069333, 36563856]; UBE2G1 (IntAct/BioGRID) [PMID 17597759, 22660580, 25260751, 30097011, 30279270]; UBE2G2 (BioGRID) [PMID 17597759, 25527291, 27425610, 30097011, 31518855]; UBE2H (IntAct/BioGRID) [PMID 15930137, 17597759, 20864041, 27425610, 30097011]; UBE2I (IntAct) [PMID 17956732].
UBA1 interacts with UBE2J1 (IntAct/BioGRID) [PMID 17597759, 19549727, 25260751, 31518855]; UBE2J2 (BioGRID) [PMID 27425610, 36563856]; UBE2K (IntAct/BioGRID) [PMID 2265617, 8125920, 9857030, 17597759, 25260751, 26496610 and 5 more]; UBE2L1 (BioGRID) [PMID 11807090]; UBE2L3 (BIND/IntAct/BioGRID) [PMID 8576257, 11807090, 16142244, 17597759, 19250909, 22069333 and 17 more]; UBE2L6 (BioGRID) [PMID 9153201, 30097011]; UBE2M (BioGRID) [PMID 28581483, 31157974]; UBE2N (IntAct/BioGRID) [PMID 14517261, 18678647, 25260751, 25527291, 27173435, 27182664 and 7 more]; UBE2O (IntAct) [PMID 25260751]; UBE2Q2 (BioGRID) [PMID 25527291, 27425610, 30097011]; UBE2R2 (BioGRID) [PMID 17597759, 27425610, 30097011, 36563856]; UBE2S (IntAct/BioGRID) [PMID 17597759, 22069333, 25260751, 25527291, 27425610, 30097011 and 3 more]; UBE2T (IntAct/BioGRID) [PMID 17597759, 25260751, 27425610, 30279270, 31873223]; UBE2U (BioGRID) [PMID 30097011]; UBE2V1 (IntAct) [PMID 25260751]; UBE2W (BioGRID) [PMID 17597759, 25527291, 27425610, 30097011]; UBE2Z (BioGRID) [PMID 25768649, 27425610]; UBE3A (IntAct) [PMID 25260751]; UBQLN1 (IntAct) [PMID 25260751]; UBQLN4 (IntAct) [PMID 25260751]; UBTD2 (BioGRID) [PMID 25207809]; UBXN6 (IntAct) [PMID 25260751]; UBXN7 (IntAct) [PMID 25260751]; UCHL3 (BioGRID) [PMID 26344197]; UCHL5 (IntAct) [PMID 25260751].
UBA1 interacts with UFD1 (IntAct) [PMID 25260751]; UNK (BioGRID) [PMID 25737280]; USH1C (BioGRID) [PMID 22939629]; USP11 (IntAct/BioGRID) [PMID 26496610, 33567341]; USP14 (BioGRID) [PMID 30425250]; USP2 (IntAct) [PMID 25026213]; USP28 (IntAct) [PMID 25260751]; USP5 (BioGRID) [PMID 25207809]; UVRAG (BioGRID) [PMID 30686098]; VBP1 (BioGRID) [PMID 31536960]; VCP (BioGRID) [PMID 35562734]; VIRMA (BioGRID) [PMID 29507755]; WDR73 (BioGRID) [PMID 22939629]; WDR76 (BioGRID) [PMID 27248496]; WIPI2 (BioGRID) [PMID 30340022]; WWP2 (IntAct) [PMID 32814053]; XIAP (IntAct) [PMID 25260751]; XPNPEP1 (BioGRID) [PMID 22863883]; XPO1 (BioGRID/HPRD) [PMID 16263121, 35831314]; XPO7 (BioGRID) [PMID 35831314]; YAF2 (IntAct) [PMID 25260751]; YAP1 (BioGRID) [PMID 31501420]; YWHAE (BioGRID) [PMID 31536960, 35831314]; YWHAG (BioGRID) [PMID 31536960]; YWHAH (BioGRID) [PMID 31536960].
UBA1 interacts with YWHAZ (IntAct/BioGRID) [PMID 15161933, 35831314]; ZDHHC5 (IntAct) [PMID 31402609]; ZFAND3 (IntAct) [PMID 25260751]; ZFAND5 (IntAct) [PMID 25260751]; ZRANB1 (BioGRID) [PMID 35944360].